Organism: Homo sapiens
Source: Harmonizome dataset GDSC Cell Line Gene Expression Profiles
Set type: cell line
Association: gene-cell line associations by differential expression of gene across cell lines
Measurement: gene expression by microarray

High expression (372):
PACRG, MAT2A, B3GAT3, CD5L, ZNF26, LYPLA2, MED8, USP4, DBN1, YARS1, SUGP1, NHP2, RPL10L, EXOSC4, GNAI3, DPM2, NCDN, SLC38A12, MED22, SNX15, DPH2, ADAM30, NUDCD3, DDX41, UBXN6,
STATH, ZNF696, UROD, SHBG, LOC257152, AVPR1B, CSRP3, HAUS5, OR10H3, GPR88, TMEM39B, KPNA6, FEN1, ZNRF4, MEA1, YKT6, SCT, PPP1R11, POLR2G, ZNF205, MACROD1, KCNJ14, PPME1, RNF121, CCDC14,
ASCC2, PRPF19, EPPIN, CHIT1, TOE1, PNLIPRP2, PEX6, RARRES2, PLA2G2D, DNAJC8, PPEF2, ZNF593, WDR3, SLC52A2, RAB9BP1, OR2F1, RNF17, GOLGA3, PRAMEF10, INTS5, GNRHR, TXLNA, UBE2D4, NMUR1, CAP1,
AUP1, KIR2DS3, ELOA, DOT1L, AIRE, AGPAT3, SLC1A7, ZNF442, CFAP70, S100A5, CHRNB3, PSME3, EXTL2, EML3, NOMO3, COX6B1, TSSC4, RAMP3, OR7A10, IFNAR1, EHBP1L1, OGDH, ETNK2, AGO3, ZNF197,
DPY19L1P1, TRMT112, SCN5A, SPINK2, MRAS, GTPBP8, CHI3L1, MEIS3P1, LLGL1, GAGE7, ALKBH4, SLC22A7, SYNPO2L, MTF1, RRP12, TIMM10, DDX49, ZNF557, ADAMTS13, DCAF13, SPTB, OPRD1, COX8A, MYL2, PPIH,
RBPJ, LSG1, ZBTB17, MAPKAPK3, FSHB, GAGE3, OR2B2, KRT85, DUSP13B, HARS1, AMOT, PPP1R14B, FETUB, ZNF460, IL19, KERA, PAK1IP1, SUPT5H, PEF1, DHDDS, NR6A1, REG3A, RRP1, GPX5, TUBA3C,
SEMA6C, COLQ, TCOF1, XYLT2, HMGCL, S100G, CCDC86, GPATCH3, OPRM1, ZNF239, ZMYND10, SEC22A, GRK1, TUT1, ROS1, SKIC2, PARP12, MRPL52, LIN37, TNNI3K, SHQ1, WFDC8, OR1A1, TEX261, PPIE,
CD1E, MYOD1, FRMPD1, PRSS50, ZNF226, TAS2R3, LRFN3, POLR2H, TWNK, DRC11, MAPK4, SERPING1, SF3A3, RUFY1, SLC25A22, COA4, GEMIN7, AIPL1, XAB2, SGCA, TAS2R4, CHRNA1, CEACAM8, SCN1B, SMYD5,
ASIP, ATXN8OS, MYBBP1A, LFNG, MRPS12, FKBPL, KRT75, BANF1, RAX, PICK1, GPATCH1, PRMT8, HDAC11, IFI6, ZKSCAN7, TNFSF4, PARD6A, SLC9A5, COPG2, POLM, IFNA10, PRDM9, DYM, HRH2, MYL1,
PSKH1, IQCH, WDR4, GML, DNAH3, SIKE1, MC2R, SLC9A3, IFT54, SNTG1, KIAA1217, FSCN2, AHSG, MED18, GNG5, NSD1, CD209, NSUN3, MAGEB4, NOC3L, NECAP2, IP6K1, DDI2, DTNA, MPZ,
TOR1B, LHX5, KCNE2, LMOD1, WDTC1, ASAP3, IL12B, FUT5, NAA40, MAT1A, KRT84, DRD2, MAGEA10, EFNA5, CPN2, TUBA4B, VAMP5, CCDC85B, RAB8B, GIMAP5, MCHR1, FANCE, LRRC14, SIGLEC15, RRP9,
GPR37L1, LARS2, GPR3, SCMH1, SHH, CHRND, MUTYH, TRIM27, REPS2, DGKG, MAGEC3, ABCB11, TREX2, GCNT4, NUDC, HSF2BP, CFL1, SLC13A1, RUNX2, PHC2, ETNPPL, KLK2, DYRK1B, MOGS, SART1,
LAMB4, POLR2I, TNS4, XKR8, MGAT1, AQP6, PPP1R3A, WDR46, ZSCAN16, STAB1, RECQL4, GHRHR, MOCS1, GIT1, SPAG8, MEP1B, BAD, NPY2R, EBNA1BP2, SEMA6B, RALA, SH2B1, CRISP2, ATP1A2, FCN1,
TOP3A, TSSK2, MRM2, RNF25, YJU2, CSHL1, PSMC3IP, SRD5A2, DCLRE1B, POLR1B, SDK2, RPP21, RING1, LRFN4, AGO1, POU1F1, MUS81, ABCB9, TMEM147, GARRE1, SPO11, NOP10, HTRA2, THRB, H2AC15,
ADAM20, TYW2, HCRTR1, DDT, SLC7A4, INSRR, HSD3B2, SLC15A1, RAB35, IGHMBP2, CCL11, PLEKHH3, TRAIP, ADAMTSL3, CYP2A7P1, MAGEA11, CTF1, GDNF, TNN, MYH15, SLC22A14, MYH4

Low expression (106):
ZNF384, BCLAF1, CPSF6, NFATC3, ZNF444, ITPR2, RNF141, RAB33B, POLR3F, ZSCAN5A, C1D, PCNX1, PPIP5K2, API5, DTX4, TAF7, MOB4, ARID4A, CWC25, RBMX, LSM6, CYB5B, STAMBP, TRAP1, SCD,
PRPF39, ANKRD49, CCNT2, MED17, OPA3, DHX29, PIKFYVE, DDX3X, RPUSD2, NDUFA5, CDKN1B, TCFL5, FH, LPCAT1, COPS6, BNIP3L, DUSP12, CILK1, ARL6IP1, CUL3, TAF1D, ATP5MC3, ST13, ZBTB1, PCF11,
RAB11FIP1, PPP5C, AHSA2P, TSPAN14, XRCC1, NDUFV2, SC5D, YARS2, HMGCR, STT3A, EIF4G2, WDR37, PANK4, FBXO3, CAND1, CUL5, CCNC, ILF2, UBXN4, PDHA1, RNF113A, ZNF430, CEP43, SCAF11, CYP51A1,
ALDH18A1, PHKB, PCCB, IRAK1BP1, UQCRC2, TUBGCP5, IDI1, GPALPP1, MSX2, SMG1, NAE1, PIGH, PFDN4, AASDHPPT, ERMP1, IMPDH1, DCTN4, MARCHF7, PTMA, CEACAM1, ETFA, ANAPC10, COMMD10, USP15, CBR4,
CCNG2, AP3B1, GAS7, YWHAH, ARL1, EML2

Gene set: 8-MG-BA
